GO term: skeletal muscle tissue regeneration
Species: Mus musculus
Database: Gene Ontology annotations
Description: The regrowth of skeletal muscle tissue to repair injured or damaged muscle fibers in the postnatal stage.
Identifier: GO:0043403
Parent terms: is a tissue regeneration
Child terms with annotated genes: skeletal muscle satellite cell maintenance involved in skeletal muscle regeneration (5); myoblast differentiation involved in skeletal muscle regeneration (5); myoblast migration involved in skeletal muscle regeneration (4); myoblast proliferation involved in skeletal muscle regeneration (1); satellite cell activation involved in skeletal muscle regeneration (4); myotube differentiation involved in skeletal muscle regeneration (10)
Aspect: biological process
Evidence codes: IDA direct assay; IEA electronic annotation; IGI genetic interaction; IMP mutant phenotype; ISO sequence orthology

Genes annotated directly (29):
- Cflar (CASP8 and FADD-like apoptosis regulator): involved in, IMP PMID:21364645
- Mymk (myomaker, myoblast fusion factor): acts upstream of or within, IMP PMID:25085416
- Plau (plasminogen activator, urokinase): involved in, ISO
- Tarbp2 (TARBP2, RISC loading complex RNA binding subunit): acts upstream of or within, IMP PMID:27159388
- Mcub (mitochondrial calcium uniporter dominant negative beta subunit): involved in, IMP PMID:34726954
- Kpna1 (karyopherin subunit alpha 1): acts upstream of or within, IMP PMID:27434733
- Selenon (selenoprotein N): acts upstream of or within, IMP PMID:21131290
- Gja1 (gap junction protein, alpha 1): acts upstream of or within, IDA PMID:15601660
- Ifrd1 (interferon-related developmental regulator 1): acts upstream of or within, IMP PMID:15060170
- Wnt10b (WNT family member 10B): acts upstream of or within, IMP PMID:15673614
- Mstn (myostatin): involved in, IMP PMID:26923583; IEA
- Gpx1 (glutathione peroxidase 1): acts upstream of or within, IMP PMID:16962942
- Col6a1 (collagen, type VI, alpha 1): acts upstream of or within, IMP PMID:28043812
- Mymx (myomixer, myoblast fusion factor): involved in, IMP PMID:29581287
- Klf5 (Kruppel-like transcription factor 5): acts upstream of or within, IMP PMID:27743478
- Dag1 (dystroglycan 1): involved in, IEA
- Dysf (dysferlin): acts upstream of or within, IMP PMID:19286669
- Snhg15 (small nucleolar RNA host gene 15): acts upstream of or within, IGI with Dmd PMID:32483152; IMP PMID:32483152
- Large1 (LARGE xylosyl- and glucuronyltransferase 1): acts upstream of or within, IDA PMID:24722207; IMP PMID:25976249 | involved in, IDA PMID:24132234
- Fkrp (fukutin related protein): acts upstream of or within, IMP PMID:25976249; IMP PMID:26574668; IMP PMID:27561302; IMP PMID:29320543
- Bin3 (bridging integrator 3): acts upstream of or within, IMP (occurs in tibialis anterior) PMID:23872330
- Hdgfl2 (HDGF like 2): involved in, IMP PMID:32459350
- B4galnt2 (beta-1,4-N-acetyl-galactosaminyl transferase 2): acts upstream of or within, IDA PMID:27561302
- Dmd (dystrophin, muscular dystrophy): acts upstream of or within, IGI with Snhg15 PMID:32483152; IMP PMID:32483152 | involved in, IEA
- Myod1 (myogenic differentiation 1): involved in, IDA PMID:26658965; IMP PMID:26658965; ISO
- Sox15 (SRY (sex determining region Y)-box 15): acts upstream of or within, IMP PMID:15367664
- Pax7 (paired box 7): acts upstream of or within, IMP PMID:9608680
- Myf6 (myogenic factor 6): involved in, ISO; IEA
- Nfix (nuclear factor I/X): acts upstream of or within, IMP PMID:32183151 | involved in, IMP PMID:26923583; IMP PMID:29057908

Further genes annotated to more specific terms (17):
- Akirin1 (akirin 1)
- Anxa1 (annexin A1)
- Bcl9 (B cell CLL/lymphoma 9)
- Cd81 (CD81 antigen)
- Cd9 (CD9 antigen)
- Dicer1 (dicer 1, ribonuclease type III)
- Ezh2 (enhancer of zeste 2 polycomb repressive complex 2 subunit)
- Fzd7 (frizzled class receptor 7)
- Igf1 (insulin-like growth factor 1)
- Mapk14 (mitogen-activated protein kinase 14)
- Mir489 (microRNA 489)
- Mir682 (microRNA 682)
- Ptgfrn (prostaglandin F2 receptor negative regulator)
- Synb (syncytin b)
- Tmem182 (transmembrane protein 182)
- Wnt7a (WNT family member 7A)
- Xirp1 (xin actin-binding repeat containing 1)
